phosphoglycerate dehydrogenase activity
Rattus norvegicus, Gene Ontology annotations

Catalysis of the reaction: 3-phosphoglycerate + NAD+ = 3-phosphohydroxypyruvate + NADH + H+.

Identifier: GO:0004617
Parent terms: is a oxidoreductase activity, acting on the CH-OH group of donors, NAD or NADP as acceptor
Aspect: molecular function
Evidence codes: IBA biological aspect of ancestor; IDA direct assay; IEA electronic annotation; ISO sequence orthology

Genes annotated directly (1):
- Phgdh (phosphoglycerate dehydrogenase): enables, IDA PMID:9163325; IEA; IBA; ISO
